GO term: protein targeting to lysosome
Species: Xenopus laevis
Database: Gene Ontology annotations
Description: The process of directing proteins towards the lysosome using signals contained within the protein.
Identifier: GO:0006622
Synonyms: protein-lysosome targeting
Parent terms: is a protein targeting to vacuole; is a lysosomal transport; is a protein localization to lysosome
Aspect: biological process
Evidence codes: IEA electronic annotation

Genes annotated directly (2):
- m6pr.S (mannose-6-phosphate receptor (cation dependent) S homeolog): acts upstream of or within, IEA
- m6pr.L (mannose-6-phosphate receptor (cation dependent) L homeolog): acts upstream of or within, IEA
